Relations of Homo sapiens PRR20A in curated interaction databases, through Pathway Commons

PRR20A interacts with ABI2 (BioGRID) [PMID 32296183]; ANKHD1 (BioGRID) [PMID 32296183]; ARID3B (BioGRID) [PMID 33961781]; ARID5A (BioGRID) [PMID 32296183]; ATF7IP (BioGRID) [PMID 28514442, 33961781]; ATXN1 (BioGRID) [PMID 25416956, 32296183]; BANP (BioGRID) [PMID 26871637, 32296183]; BCOR (BioGRID) [PMID 28514442]; BEND2 (BioGRID) [PMID 32296183]; BHLHE40 (BioGRID) [PMID 32296183]; BICRAL (BioGRID) [PMID 32296183]; C10orf55 (BioGRID) [PMID 32296183]; C1QBP (BioGRID) [PMID 28514442, 33961781]; C1orf94 (BioGRID) [PMID 25416956, 32296183]; C3orf36 (BioGRID) [PMID 32296183]; CABP2 (BioGRID) [PMID 32296183]; CCNK (BioGRID) [PMID 32296183]; CDC37 (BioGRID) [PMID 32296183]; CELF4 (BioGRID) [PMID 32296183]; CREB1 (BioGRID) [PMID 28514442]; DAB1 (BioGRID) [PMID 25416956]; DAZAP2 (BioGRID) [PMID 25416956, 32296183]; DMRT3 (BioGRID) [PMID 32296183]; DVL3 (BioGRID) [PMID 32296183]; EIF4ENIF1 (BioGRID) [PMID 32296183].
PRR20A interacts with ESRP1 (BioGRID) [PMID 32296183]; FAM168A (BioGRID) [PMID 25416956, 32296183]; FAM222B (BioGRID) [PMID 32296183]; FAM9A (BioGRID) [PMID 32296183]; FOXH1 (BioGRID) [PMID 32296183]; FOXP3 (BioGRID) [PMID 25416956, 25910212, 29892012, 32296183]; GATA2 (BioGRID) [PMID 25416956]; GLIS2 (BioGRID) [PMID 32296183]; GTF2A1 (BioGRID) [PMID 32296183]; GTF3C2 (BioGRID) [PMID 28514442, 33961781]; HIVEP1 (BioGRID) [PMID 32296183]; HLX (BioGRID) [PMID 32296183]; HYPK (BioGRID) [PMID 32296183]; KRTAP19-1 (BioGRID) [PMID 32296183]; KRTAP19-5 (BioGRID) [PMID 32296183]; LASP1 (BioGRID) [PMID 32296183]; LRIF1 (BioGRID) [PMID 28514442, 33961781]; MAGED1 (BioGRID) [PMID 32296183]; MBNL3 (BioGRID) [PMID 32296183]; NAA38 (BioGRID) [PMID 25416956]; NCK2 (BioGRID) [PMID 25416956, 32296183]; NEDD9 (BioGRID) [PMID 25416956]; NFYC (BioGRID) [PMID 28514442, 32296183, 33961781]; NOTCH3 (BioGRID) [PMID 32296183]; NSUN2 (BioGRID) [PMID 28514442].
PRR20A interacts with NTAQ1 (BioGRID) [PMID 32296183]; OXER1 (BioGRID) [PMID 32296183]; PATZ1 (BioGRID) [PMID 32296183]; PCGF6 (BioGRID) [PMID 33961781]; PHF1 (BioGRID) [PMID 32296183]; PITX1 (BioGRID) [PMID 24722188, 32296183]; POGZ (BioGRID) [PMID 25416956, 32296183]; POU2F1 (BioGRID) [PMID 28514442, 32296183, 33961781]; POU6F2 (BioGRID) [PMID 32296183]; PRR20B (BioGRID) [PMID 32296183]; PRR20C (BioGRID) [PMID 32296183]; PRR20D (BioGRID) [PMID 32296183]; PRR20E (BioGRID) [PMID 32296183]; PRR34 (BioGRID) [PMID 32296183]; PRR35 (BioGRID) [PMID 32296183]; PTTG2 (BioGRID) [PMID 32296183]; RBFOX1 (BioGRID) [PMID 24722188]; RBM10 (BioGRID) [PMID 26871637]; RBM23 (BioGRID) [PMID 32296183]; RBM42 (BioGRID) [PMID 32296183]; RBPMS (BioGRID) [PMID 25416956, 32296183]; RBPMS2 (BioGRID) [PMID 32296183]; RHOXF2 (BioGRID) [PMID 32296183]; RIPPLY1 (BioGRID) [PMID 32296183]; RNF4 (BioGRID) [PMID 32296183].
PRR20A interacts with ROR2 (BioGRID) [PMID 25416956, 32296183]; SAMD11 (BioGRID) [PMID 28514442, 32296183, 33961781]; SELENOV (BioGRID) [PMID 25416956]; SETD5 (BioGRID) [PMID 28514442, 33961781]; SH3RF1 (BioGRID) [PMID 32296183]; SIAH1 (BioGRID) [PMID 25416956, 28514442, 32296183, 33961781]; SIAH2 (BioGRID) [PMID 28514442, 33961781]; SMAP1 (BioGRID) [PMID 32296183]; SNRPB (BioGRID) [PMID 32296183]; SNRPC (BioGRID) [PMID 32296183]; SOX5 (BioGRID) [PMID 25416956]; SP4 (BioGRID) [PMID 25416956, 32296183]; SRPK2 (BioGRID) [PMID 32296183]; TBX3 (BioGRID) [PMID 32296183]; TBX6 (BioGRID) [PMID 32296183]; TCF7L2 (BioGRID) [PMID 32296183]; TFG (BioGRID) [PMID 32296183]; THAP1 (BioGRID) [PMID 25416956, 32296183]; TIAL1 (BioGRID) [PMID 32296183]; TLX3 (BioGRID) [PMID 32296183]; TOLLIP (BioGRID) [PMID 25416956, 32296183]; TPRX1 (BioGRID) [PMID 32296183]; TRIM35 (BioGRID) [PMID 32296183]; TRPM3 (BioGRID) [PMID 33961781]; VAC14 (BioGRID) [PMID 25416956, 32296183].
PRR20A interacts with VENTX (BioGRID) [PMID 32296183]; VEZF1 (BioGRID) [PMID 32296183]; VPS37C (BioGRID) [PMID 32296183]; YPEL3 (BioGRID) [PMID 32296183]; YY1AP1 (BioGRID) [PMID 28514442, 33961781]; ZBTB32 (BioGRID) [PMID 32296183]; ZC3H10 (BioGRID) [PMID 25416956, 32296183]; ZCCHC14 (BioGRID) [PMID 32296183]; ZNF385C (BioGRID) [PMID 32296183]; ZNF488 (BioGRID) [PMID 25416956]; ZNF593 (BioGRID) [PMID 28514442]; ZNF683 (BioGRID) [PMID 32296183].